# Ethyl eburnamenine-14-carboxylate

Organism: Homo sapiens
Source: DSigDB
Evidence: PubChem bioassay activity

Targets (1):
- TDP1 (tyrosyl-DNA phosphodiesterase 1): Potency 25.0691 uM
